Organism: Mus musculus
Source: Alliance of Genome Resources curated wild-type expression
Aspect: anatomical structure

Genes expressed here (3):
- Hoxa5 (homeobox A5): (TS22, immunohistochemistry) PMID:35557949
- Gdf5 (growth differentiation factor 5): (TS22, RNA in situ) PMID:9012517
- Sox9 (SRY (sex determining region Y)-box 9): (TS22, immunohistochemistry) PMID:35557949; (TS21, immunohistochemistry) PMID:35557949

Structure: T2 rib cartilage condensation
Identifier: EMAPA:19411
Parent terms: part of rib cartilage condensation
